# extracellular exosome

Organism: Danio rerio
Source: Gene Ontology annotations
Aspect: cellular component
Evidence codes: IBA biological aspect of ancestor; IEA electronic annotation; ISS sequence or structural similarity

A vesicle that is released into the extracellular region by fusion of the limiting endosomal membrane of a multivesicular body with the plasma membrane. Extracellular exosomes, also simply called exosomes, have a diameter of about 40-100 nm.

Genes annotated directly (4):
- cd9a (CD9 molecule a): located in, IEA
- rbmx (RNA binding motif protein X-linked): located in, ISS
- ybx1 (Y box binding protein 1): located in, ISS
- gprc5ba (G protein-coupled receptor, class C, group 5, member Ba): is active in, IBA

Identifier: GO:0070062
Synonyms: exosome; extracellular vesicular exosome
Parent terms: is a extracellular vesicle
